GO term: phosphoglycerate dehydrogenase activity
Species: Xenopus laevis
Database: Gene Ontology annotations
Description: Catalysis of the reaction: 3-phosphoglycerate + NAD+ = 3-phosphohydroxypyruvate + NADH + H+.
Identifier: GO:0004617
Parent terms: is a oxidoreductase activity, acting on the CH-OH group of donors, NAD or NADP as acceptor
Aspect: molecular function
Evidence codes: IEA electronic annotation

Genes annotated directly (2):
- phgdh.L (phosphoglycerate dehydrogenase L homeolog): enables, IEA
- phgdh.S (phosphoglycerate dehydrogenase S homeolog): enables, IEA
